Gene set: Hoxa11
Species: Mus musculus (genes given as human orthologs)
Database: Harmonizome dataset JASPAR Predicted Mouse Transcription Factor Targets 2025
Description: homeobox A11. In vertebrates, the genes encoding the class of transcription factors called homeobox genes are found in clusters named A, B, C, and D on four separate chromosomes. Expression of these proteins is spatially and temporally regulated during embryonic development. This gene is part of the A cluster on chromosome 7 and encodes a DNA-binding transcription factor which may regulate gene expression, morphogenesis, and differentiation. This gene is involved in the regulation of uterine development and is required for female fertility. Mutations in this gene can cause radio-ulnar synostosis with amegakaryocytic thrombocytopenia. [provided by RefSeq, Jul 2008] (NCBI Entrez Gene Database, 3207)
Link: https://ncbi.nlm.nih.gov/gene/15396
Set type: transcription factor
Association: target gene-transcription factor associations predicted using known transcription factor binding site motifs
Measurement: association by computational motif search

Genes (879):
SYCP3 SPIN2B VN1R5 PRAMEF7 ALYREF DEFA6 OR4C15 PRL OR8K3 CLDN34 H2AL3 OR5P2 OR8G5 OR2AG2 OR5B3 ZNF34 SSX4B IFNA7 MAGEA10 CSTA SPOP KLRC1 KLK1 OR14C36 OR4A16
OAS1 TAS2R14 OR5AN1 OR5H15 TAS2R10 OR4C46 SLC22A9 EIF1AY OR5T2 OR8H3 TRIM5 ERMARD KRTAP4-5 FBXW12 CYP3A5 OR4C11 MRGPRX1 RBMY1D DYNLT2 CDC5L MSANTD5 FPR2 FAM9B OR14A2 TRIM43B
OR7E24 OR4B1 OR2AK2 CRISP3 AKR1B10 OR2AJ1 POTEA OR4X2 GBP6 SULT2A1 CSNK1G2 GZMB OR2Y1 OR4D10 OR2T5 PZP SLCO1A2 NLRP4 FBRS PCDHB5 OR7D4 MAGEB6 OR4C16 CD300LF KANSL1
OR2D2 SERPINB9 OR10AG1 GPR34 OR7G2 H2BC13 ORM2 ZNF429 OR5D3 LOC107987479 DFFA HSD3B1 SENP2 OR4E1 ASDURF OR7G1 OR2W1 OR2L13 PHF5A VN1R4 POT1 TYRP1 HAX1 CACNB2 AADACL4
ZNF845 TFAP2B UBE2V2 CRISP2 GPR22 ENKUR OR5M9 MYEF2 KLRB1 YIPF4 OR10Q1 OR52N5 CHIA OR8D2 DMTF1 ITK SMPDL3A LIPI CCR1 ST20-MTHFS CES1 PJA2 SLC4A1AP SPCS3 LOC112694756
OR10G9 OR10A3 EXPH5 SOCS4 CCDC200 OR5AC2 KRTAP10-11 EXOSC10 SPATA31F1 TMBIM1 ROPN1L CYP2A7 PCDHGA4 PCDHGA11 OR1Q1 CD36 MNDA VPREB1 LNP1 TNFRSF10D RGS18 H2BC4 CLCA4 KLHL14 DSG1
COLEC11 SEMG2 CD55 CELA3A PABPC1L MIA3 ZKSCAN4 CRLS1 TCP11L1 CCDC174 CDC16 VPS72 ZNF395 RPL15 TRAPPC5 PCDHGA5 KHDC3L GSDMC OR4K2 TGM7 PCDHB4 ARPC3 SRMS REC114 OR9K2
SLCO6A1 IL17F TEX47 TAF5 TAF7 KRTAP8-1 THNSL1 ASCC1 FXYD4 ZNF32 TEX11 PFKFB4 EIF3D SPDYE21 ZNF233 TULP4 MOB1B OR52N4 PRNP ZC3H8 MPEG1 SGK3 FYTTD1 AASDHPPT PRR32
RAB27B TLR6 SLC38A1 COPS4 LEO1 OGT FBXO43 ANXA3 PNMA6F OVCH2 TGIF2LY MSL3B FER1L5 CNOT7 HMGXB4 CYP2J2 OR6C76 FCRL1 ATP1A4 OR5V1 ASB4 TEKT1 PUS10 RSPH3 OR7A17
PLPPR3 UCMA RPS16 WASHC4 PCDHGA6 ITPKB PCOLCE2 RAD21L1 HAVCR1 PKD1L3 MAGEB2 PCDHA10 TSHB ADAM20 RRH PPIL4 GINM1 DUX4 GJA5 A4GNT DNAH7 OR56A3 OR56B2 OR5D18 USF3
ACTL6B CES2 PRR30 SEC24C KLRK1 SPAG7 SUFU UTP25 OR4S2 MAGOHB KDM5D RGS21 IMPG2 GAP43 ADCY10 MRPL42 AMBRA1 DALRD3 OCEL1 KRTAP3-3 AGA TTC4 PCDHA4 NMNAT2 TRIM29
TXLNB GBE1 KLB DEFB118 RNF133 GHDC HINT3 CRB1 CCDC141 MED12 TAF1A IMPA2 SLC16A1 ICAM4 SPATA4 FKTN OR51F1 CYP4F8 DDI2 MPP4 SUCLG1 OFD1 TRAPPC2 CYP2C18 UGT3A2
SLFN12L PCDHB9 ANXA10 GJA1 HOXA11 TICRR POM121L12 ALPP TIA1 LELP1 TTI2 HOXB8 ENDOG CEACAM18 SLC35E2B MBD3L1 ZNF558 HOXA9 DCTN3 PTK2B CKS1B RPS6KA5 AQP9 PPP6C KRT39
PYGB TMEM161B OR4P4 RRM2 BARHL2 SLC22A5 KRT33A ARMCX4 SNN CATSPERG JPT2 PPP1R37 CLEC3A ACBD6 OR9I1 OR4E2 H2AC4 SLC28A2 CSNK2A2 MKRN2 EIF3J NIPSNAP3A ATP12A MPO OR10Z1
RAET1E TMIGD1 FGL1 ASB11 RHOBTB1 SRP54 TMTC3 MEIOB ECI2 ZNF605 CDC25C ARMH3 GLIPR1L1 DNAJB7 IFNG GPR183 MRPL15 OR4K15 RMI2 SYCE2 RPGRIP1 CRPPA KIF4B OASL PYROXD1
SIKE1 MRPL39 BORCS8 MEF2B ERLEC1 NT5C1B-RDH14 EPYC LGALS8 RAPGEF6 CRIPTO3 BSX ENO4 CDC6 ANAPC16 ERCC6 PKD1L1 DTWD1 FAM227B RAP2B IFNGR2 NRARP FGF10 RBMX ACSL3 RPL5
RNF8 USP32 PRORP GRPEL1 ATF7IP VPS36 UGT1A6 BTNL9 RPL29 FBXL15 CCDC146 SECISBP2L NUDT19 OR6C70 TMEM130 PLA2G5 LEAP2 GOLGA7 TBC1D20 MGST2 CLNK ELP3 KERA NKIRAS1 CS
B3GALT5 SLC9C2 SPTY2D1 LYRM2 SRBD1 WASL-DT PCDHA9 HTR2B OTOGL CMTR1 ZNF711 HMGXB3 RCBTB1 EML6 BNIP3 TOX4 LRRIQ1 OR10X1 HSPB3 MED10 SOS1 LCA5 NDUFV1 UBB SERPINB3
GNPAT DORIP1 FCHSD2 FLNA CATIP NSUN5 PIP4P2 YWHAG KRTAP13-3 SLU7 FAN1 TUBGCP5 GIMAP1 CLEC4C MBTPS1 LYG1 CTBP1 WDHD1 HKDC1 EDEM2 LRRC61 SEZ6 MOV10L1 TEX13D SPCS2
DMAP1 CHCHD4 TMSB4Y ABCA8 GCLC KRT15 ISCU SART3 MTERF1 CPA6 SPATA6 RIOK2 WEE2 CDC25A CPOX TBL1X SKA3 MACROD2 TYR BGLAP PDE1C SPATA9 MAP4K5 GZF1 GMPPA
PIP5K1C PPP1R13L LZTFL1 PIK3IP1 REPS1 GNPDA2 ATG4A TMEM268 DNTTIP2 HSD17B3 SEC16B GKN2 SLC6A15 FRAT1 GRB10 OR5K4 IL36R SLC39A10 LRCH3 DSCAM DECR2 SLC1A7 CTDSP1 ANTXRL TRIQK
PAIP2 TUBA3C TKFC COX10 S100A9 NPPC ARHGEF5 ADGB TUFM SPATA31G1 CLEC16A HYAL4 RIDA CYCS SLITRK6 RSPO2 VASH1 QRFPR ZNF512 CTAG1B PLA2G7 IL23R NDUFAF4 OR9G9 OR2W3
COQ5 CHL1 RBM28 B4GALT7 TOP3B TMED7 CCDC97 PCDHGA9 SLC8A1 MMP12 NDUFAF6 GCG PHF23 EPHA3 HNMT STX6 SPPL2A PLA2G2F RAB33B OR8U3 H1-1 TRAF7 SERPINB6 UFD1 CBLN2
CLSTN1 AHCY ZNHIT6 TPPP2 ZC3H15 CSRP1 AREG TNFRSF11B NUP58 PCDHB14 PROCA1 PIGY DDX3Y TNFSF18 MRPL54 APBA3 MMACHC PPIE GSTO2 LY6L PRKCG MYADM DNAJC8 ADH5 LNX1
FDFT1 MS4A4E CCDC177 CYLC1 NEU3 DEFB116 LDB2 LIN9 MAF1 SHARPIN OR5W2 MAGEB5 TFE3 TANK IDS CLVS1 CMTR2 ZNF475 TIGD2 PDCL2 CHORDC1 PCDH18 NAT8 CCDC198 AP3S2
TAS2R13 CKAP5 CBARP PPFIBP1 LYSMD2 SLC6A4 S1PR1 IFNGR1 OR4C45 BTBD19 PCDHB2 CYP27A1 NME7 FER1L6 PRR11 DR1 NELL1 ZNF775 EEA1 ABCC2 INSRR CCR5 RSRC2 DNAJC5G ESM1
MELTF PLA1A P2RY14 PDPR TSLIG3B LHFPL6 LY6S OR5M11 CBX5 FAM237B ZC3HC1 RPN1 MAP3K7 VXN UHMK1 ROS1 FYRD1 SOCS6 PRSS12 DSPP PABPC4 FOXQ1 MTNR1A DOK7 CNGB3
TMT1A SCML2 PCBD2 OR51Q1 RABGEF1 RPS9 OR6C6 LCMT1 ACSM4 SLC35A1 POMT1 ALKBH1 MEIG1 SALL4 LPCAT4 ZNF697 SLC25A14 SRPRB GM2A POPDC1 VPS4B TMEM131 ECHDC1 STOML1 CUL9
TAL2 KRTAP4-3 RTP4 DPEP3 TTC21B JARID2 COQ10B POC1A ZNF248 YY1AP1 CIAO2B CETN2 NSDHL ELOF1 REDIC1 SLC25A48 CLRN1 KIAA1614 OR2AT4 NUP160 CIMIP7 TAS2R4 TLE2 CYFIP1 PTPN13
IL17D TRPC5 HOXA3 FEM1C MAPRE2 REG1B CPLX4 ADAM29 AARS1 PNKD SGCB ATG14 IST1 KCTD18 HLA-DRA SLC35B1 TBCEL BBS5 RBM7 PRM2 SULT1E1 HPS3 MAP2K5 HELLS OR5AR1
MSMO1 DDX52 IFNAR2 SPTLC3 MRPS18B PPP1R10 RPS6KA3 EIPR1 CTSO ZRANB3 R3HDM1 MRPS31 TMEM167A FSCN1 LRRTM4 ARMC12 SMIM18 SLC46A2 MYO9A RAB7B HOMER1 OR5B12 CPSF7 LEPROTL1 ARHGEF1
PAPOLB RHAG PRR23B CCNO NUDT5 CDC123 HDX BTF3L4 MAD2L2 DRAXIN TMPRSS11A MZF1 FNDC7 OSGEPL1 GALE PHF11 MBD3L5 MED11 DRAM2 CEPT1 NCK2 RANBP2 HDGF TMEM62 ENO1
TRIM26 SSR3 OR10AD1 MFAP5 YPEL5 ANKRD40CL TPRG1 CLDN6 PGM3 SLC25A38 RWDD2A ZNF892 TMEM116 GPR158 DOHH POTEF HJURP TRPM8 SWT1 TRMT1L MTERF3 PTDSS1 OR5BS1 ZNF83 RIOK3
CYP2F1 NIPAL1 SCRN2 POU2AF2 DDX27 PTDSS2 DEGS1 ALDH1A1 ATP6V1B2 AADAC WDR47 TUBE1 FAM229B FAM162A OR6C1 CCL23 ANKRD44 ACTR6 CDK8 PPP1R2B CAV1 CENPI CD69 GOSR2 EIF3E
OR5P3 HOOK2 RAB2A EIF2B3 GLE1 MMP7 CAPZA2 FBXO22 NPR2 PCDHA5 CERS3 EIF4A3 PLIN4 ACRBP ZNF510 PICK1 XRN1 MED27 CALB1 AKAP5 MRPS18A SERHL2 AATF CUL5 OBP2B
DGKQ ACTRT1 TCP10L UGT1A7
